Organism: Homo sapiens
Source: Alliance of Genome Resources disease annotations
Evidence codes: IAGP association of genotype and phenotype

Associated genes (1):
- NR5A1 (nuclear receptor subfamily 5 group A member 1): implicated, IAGP

Disease: spermatogenic failure 8
A spermatogenic failure that is characterized by autosomal dominant inheritance of azoospermia or moderate to severe oligozoospermia that has material basis in heterozygous mutation in the NR5A1 gene on chromosome 9q33.
Identifier: DOID:0070169
Synonyms: SPGF8
Parent terms: is a autosomal dominant disease; is a spermatogenic failure
